[Candida] boidinii: curated Gene Ontology annotations
Source: UniProt-GOA
Evidence codes: IDA direct assay; IMP mutant phenotype; ISS sequence or structural similarity

D-amino-acid oxidase activity (molecular function, GO:0003884)
- DAO1 (D-amino-acid oxidase): enables, IDA PMID:11330678

NAD+ binding (molecular function, GO:0070403)
- FDH1 (Formate dehydrogenase): enables, IDA PMID:1248477

formate dehydrogenase (NAD+) activity (molecular function, GO:0008863)
- FDH1: enables, IDA PMID:10691964; enables, IDA PMID:11171126; enables, IDA PMID:1248477

protein homodimerization activity (molecular function, GO:0042803)
- FDH1: enables, IDA PMID:1248477; enables, IDA PMID:17525463

thioredoxin-dependent peroxiredoxin activity (molecular function, GO:0140824)
- PMPB (Putative peroxiredoxin-B): enables, ISS
- PMPA (Putative peroxiredoxin-A): enables, ISS

D-amino acid catabolic process (biological process, GO:0019478)
- DAO1: involved in, IDA PMID:11330678

choline catabolic process (biological process, GO:0042426)
- FDH1: involved in, IMP PMID:9226256

formate catabolic process (biological process, GO:0042183)
- FDH1: involved in, IDA PMID:10691964; involved in, IDA PMID:11171126; involved in, IDA PMID:1248477

methanol oxidation (biological process, GO:0015946)
- FDH1: involved in, IMP PMID:9226256

methylamine metabolic process (biological process, GO:0030416)
- FDH1: involved in, IMP PMID:9226256

nitrogen utilization (biological process, GO:0019740)
- DAO1: involved in, IMP PMID:10992285

peroxisome organization (biological process, GO:0007031)
- PEX11A (Peroxisomal membrane protein PMP30A): involved in, ISS
- PEX11B (Peroxisomal membrane protein PMP30B): involved in, ISS

signal transduction (biological process, GO:0007165)
- PEX11A: involved in, ISS
- PEX11B: involved in, ISS

cytosol (cellular component, GO:0005829)
- FDH1: located in, ISS

peroxisomal matrix (cellular component, GO:0005782)
- DAO1: located in, IDA PMID:10992285; located in, IDA PMID:11330678

peroxisomal membrane (cellular component, GO:0005778)
- PEX11A: located in, ISS
- PEX11B: located in, ISS
